# aldicarb

Organism: Homo sapiens
Source: DSigDB
Evidence: text mining of abstracts

Genes named with it (2):
- AATF (apoptosis antagonizing transcription factor): PMID 21745640, 20449724, 21745641, 23038730, 21437263, 23971117
- ACHE (acetylcholinesterase (Yt blood group)): PMID 20862215, 22049436, 20345797, 21515580, 22051349, 21145367
